bronchoconstriction
Mus musculus, Mouse Genome Informatics, Mammalian Phenotype annotations of single-gene genotypes

reduction in the caliber of the bronchus or bronchi

Identifier: MP:0001945
Parent terms: is a abnormal respiratory mechanics

Genes whose perturbation gives this phenotype (1):
- Cpeb2 (cytoplasmic polyadenylation element binding protein 2): Cpeb2<tm1.2Yshu>/Cpeb2<tm1.2Yshu> PMID:27810937
